Organism: Homo sapiens
Source: Harmonizome dataset Reactome Pathways
Set type: pathway
Association: protein-pathway associations from curated pathways
Measurement: association by literature curation

Genes (11):
- FGF4 (fibroblast growth factor 4)
- FGF17 (fibroblast growth factor 17)
- FGF23 (fibroblast growth factor 23)
- FGF5 (fibroblast growth factor 5)
- FGF20 (fibroblast growth factor 20)
- FGF9 (fibroblast growth factor 9)
- FGF6 (fibroblast growth factor 6)
- FGF8 (fibroblast growth factor 8)
- FGF2 (fibroblast growth factor 2)
- FGF1 (fibroblast growth factor 1)
- FGFR1 (fibroblast growth factor receptor 1)

Set: FGFR1c ligand binding and activation
Link: http://www.reactome.org/PathwayBrowser/#/R-HSA-190373
